ABarapppppap
Caenorhabditis elegans, Alliance of Genome Resources curated wild-type expression

embryonic cell

Identifier: WBbt:0006407
Parent terms: is a apoptotic cell; is a embryonic cell

Genes expressed here (2):
- egl-18 (Putative transcription factor egl-18): (Nematoda Life Stage, in situ reporter) PMID:11532911
- elt-6 (Transcription factor elt-6): (Nematoda Life Stage, in situ reporter) PMID:11532911
